microRNA set: Pnrc1
Species: Mus musculus
Database: miEAA, miRTarBase mature

microRNAs (1):
mmu-miR-26a-5p
